GO2000641 regulation of early endosome to late endosome transport
Homo sapiens, miEAA, miRWalk GO mature

microRNAs (22):
- hsa-let-7b-5p
- hsa-miR-30c-5p
- hsa-miR-320a-3p
- hsa-miR-769-5p
- hsa-miR-93-3p
- hsa-miR-181a-5p
- hsa-miR-128-3p
- hsa-miR-28-5p
- hsa-miR-483-5p
- hsa-miR-15b-5p
- hsa-miR-7-5p
- hsa-miR-424-5p
- hsa-miR-335-5p
- hsa-miR-101-3p
- hsa-miR-34a-5p
- hsa-miR-497-5p
- hsa-miR-30a-5p
- hsa-miR-320b
- hsa-miR-423-3p
- hsa-miR-92b-3p
- hsa-miR-199a-3p
- hsa-miR-766-3p
